Organism: Bos taurus
Source: Gene Ontology annotations
Aspect: biological process
Evidence codes: IBA biological aspect of ancestor; IEA electronic annotation

Genes annotated directly (1):
- AMH (anti-Mullerian hormone): involved in, IEA; IBA

Genes annotated directly: involved in, IEA (5):
NR0B1, KIT, IRX5, NANOG, SALL1

Further genes annotated to more specific terms (69):
A0A3Q1LHS9, A0A3Q1LPJ9, ACE, ADAM18, ADAM2, ADAM3A, ADGRG1, ANG, BMPR1B, C24H18orf63, CCDC182, CEBPB, COL9A3, CYP19A1, DMRT1, DNAAF11, EIF2B2, EIF2B4, EIF2B5, FOXL2, FSHB, FSHR, G5E622, G5E6C5, GATA1,
GATA3, GATA4, GATA6, GJA1, HYAL3, INHBA, LHB, LHCGR, LOC100126230, LOC100299732, LOC100847151, LOC101910148, LOC112442047, LOC112442048, LOC112445787, LOC112447767, LRP2, NKX3-1, NPPC, NR2F2, NR5A1, NRIP1, NUP107, PTGS2, PTPRN,
QSOX2, RAB13, REN, SCX, SIX4, SOD1, SOX9, SRD5A1, SRD5A2, STAT5A, STAT5B, TCF21, TFAP2C, UTS2R, WNT2B, WNT4, WNT5A, WT1, ZFP42

GO term: gonad development
The process whose specific outcome is the progression of the gonad over time, from its formation to the mature structure. The gonad is an animal organ that produces gametes; in some species it also produces hormones.
Identifier: GO:0008406
Synonyms: gonadogenesis
Parent terms: is a animal organ development; is a reproductive structure development; part of development of primary sexual characteristics
Child terms with annotated genes: gonadal mesoderm development (1); male gonad development (48); female gonad development (31)
